Organism: Xenopus laevis
Source: Gene Ontology annotations
Aspect: biological process
Evidence codes: ISS sequence or structural similarity

Genes annotated directly (1):
- plaa.S (phospholipase A2-activating protein S homeolog): acts upstream of or within, ISS

GO term: positive regulation of prostaglandin biosynthetic process
Any process that activates or increases the frequency, rate or extent of the chemical reactions and pathways resulting in the formation of prostaglandin.
Identifier: GO:0031394
Synonyms: positive regulation of prostaglandin anabolism; positive regulation of prostaglandin biosynthesis; positive regulation of prostaglandin formation; positive regulation of prostaglandin synthesis; up regulation of prostaglandin biosynthetic process; up-regulation of prostaglandin biosynthetic process
Parent terms: is a regulation of prostaglandin biosynthetic process; is a positive regulation of unsaturated fatty acid biosynthetic process
Regulates: positively regulates prostaglandin biosynthetic process
